CLOBENPROPIT
Homo sapiens, DGIdb

Targets (9):
- CYP1A2 (cytochrome P450 family 1 subfamily A member 2): DTC
- CYP2C19 (cytochrome P450 family 2 subfamily C member 19): DTC
- CYP2C9 (cytochrome P450 family 2 subfamily C member 9): DTC
- CYP2D6 (cytochrome P450 family 2 subfamily D member 6 (gene/pseudogene)): DTC
- CYP3A4 (cytochrome P450 family 3 subfamily A member 4): DTC
- HRH1 (histamine receptor H1): inhibitor; GuideToPharmacology
- HRH2 (histamine receptor H2): inhibitor; GuideToPharmacology
- HRH3 (histamine receptor H3): inhibitor; GuideToPharmacology
- HRH4 (histamine receptor H4): agonist; GuideToPharmacology
